# cation transmembrane transporter activity (GO:0008324)

Organism: Danio rerio
Source: FishEnrichr library GO Molecular Function 2018
Set type: genes annotated to a Gene Ontology molecular function

Genes (52):
aqp1a, asic1a, asic1c, asic4a, asic4b, atp2b1a, atp2b1b, atp2b2, atp2b3a, atp2b3b, atp2b4, cacna1g, cacna1ha, cacna1hb, cacna1ia, chrna1, mmgt1, piezo1, rh50, rhag, rhbg, rhcga, rhcgb, rhcgl1, rhd,
scn12aa, scn1laa, scn1lab, scn4aa, scn4ab, scn8aa, scn8ab, si:dkey-11f4, slc12a2, slc25a15a, slc25a15b, slc25a38a, slc25a38b, slc38a3a, slc38a3b, slc38a5a, slc38a5b, slc38a7, slc66a1, slc6a9, slc7a1a, slc7a1b, slc7a2, slc7a3a, slc7a3b,
tmem44, zgc:175280
